Phenotype: axonal degeneration
Species: Caenorhabditis elegans
Database: WormBase phenotype annotations
Description: Spontaneous axon breaks leading to degeneration of separated segments.
Identifier: WBPhenotype:0002364
Synonyms: axon degeneration
Parent terms: is a neuron degeneration; is a axon morphology variant

Genes whose perturbation gives this phenotype (4):
- mec-7 (Tubulin beta-1 chain): (allele) WBPaper00044649
- arf-5 (ADP-ribosylation factor): (allele) WBPaper00044649
- mec-12 (Detyrosinated tubulin alpha-3 chain): (allele) WBPaper00044649
- mec-17 (Alpha-tubulin N-acetyltransferase 1;N-acetyltransferase domain-containing protein): (allele) WBPaper00044649
